Organism: Mus musculus
Source: Gene Ontology annotations
Aspect: molecular function
Evidence codes: IBA biological aspect of ancestor; IDA direct assay; IEA electronic annotation; IMP mutant phenotype; ISA sequence alignment; ISO sequence orthology; ISS sequence or structural similarity; TAS traceable author statement

Genes annotated directly (16):
- Dntt (deoxynucleotidyltransferase, terminal): enables, IEA
- Pola1: enables, IDA PMID:8106564; IDA PMID:9584195; IEA; ISS; 2 more
- Pola2: enables, ISO
- Polb: enables, TAS PMID:10197627; TAS PMID:10655502; TAS PMID:10789676; IEA; 3 more
- Pold3: contributes to, IBA
- Pold4: contributes to, IBA
- Polg: enables, IEA; ISS; IBA; ISO; 1 more
- Polg2: enables, IDA PMID:10666468; ISS PMID:10666468
- Polh: enables, IDA PMID:10871396; IEA; IBA; ISO
- Poli: enables, IDA PMID:12925679; IEA; IBA; ISO
- Polk: enables, TAS PMID:12555660; IEA; IBA; ISO
- Poll: enables, IDA PMID:10966791; IEA; IBA; ISO; 1 more
- Poln: enables, IEA; IBA; ISO; ISO PMID:12794064
- Polq: enables, IMP PMID:25642960; IDA PMID:29058711; IEA; IBA; 1 more
- Primpol: enables, IEA; ISS; IBA; ISO
- Rev1: enables, IEA; IBA

Genes annotated directly: enables, IEA; IBA; ISO (4):
Pold1, Pole, Polm, Rev3l

GO term: DNA-directed DNA polymerase activity
Catalysis of the reaction: deoxynucleoside triphosphate + DNA(n) = diphosphate + DNA(n+1); DNA-template-directed extension of the 3'-end of a DNA strand by one nucleotide at a time.
Identifier: GO:0003887
Parent terms: is a DNA polymerase activity
